PMC4580625-pone.0138726.s006.xlsx-Immune Molecular modules-PATZ1 Mod PATZ1
Homo sapiens, Enrichr library Rummagene transcription factors

Study: PMC4580625
Set type: gene sets mined from supplementary tables of open-access papers
Resource: https://rummagene.com/

Genes (93):
- ALKBH8 (alkB homolog 8, tRNA methyltransferase)
- ANAPC1 (anaphase promoting complex subunit 1)
- ANKS3 (ankyrin repeat and sterile alpha motif domain containing 3)
- ANKS6 (ankyrin repeat and sterile alpha motif domain containing 6)
- ATF7IP2 (activating transcription factor 7 interacting protein 2)
- BCS1L (BCS1 ubiquinol-cytochrome c reductase complex chaperone)
- BRIX1 (biogenesis of ribosomes BRX1)
- CENPV (centromere protein V)
- CFAP410 (cilia and flagella associated protein 410)
- DCUN1D4 (defective in cullin neddylation 1 domain containing 4)
- DDX10 (DEAD-box helicase 10)
- DHX37 (DEAH-box helicase 37)
- DIS3L2 (DIS3 like 3'-5' exoribonuclease 2)
- DPH2 (diphthamide biosynthesis 2)
- DPH7 (diphthamide biosynthesis 7)
- EIF2B5 (eukaryotic translation initiation factor 2B subunit epsilon)
- ELP2 (elongator acetyltransferase complex subunit 2)
- ETAA1 (ETAA1 activator of ATR kinase)
- EXOSC2 (exosome component 2)
- EXOSC8 (exosome component 8)
- FAM120C (family with sequence similarity 120 member C)
- FBXO21 (F-box protein 21)
- FBXW4 (F-box and WD repeat domain containing 4)
- GCFC2 (GC-rich sequence DNA-binding factor 2)
- GNL3 (G protein nucleolar 3)
- GNPDA2 (glucosamine-6-phosphate deaminase 2)
- GPATCH4 (G-patch domain containing 4 (gene/pseudogene))
- HNRNPA1 (heterogeneous nuclear ribonucleoprotein A1)
- HNRNPA1L2 (heterogeneous nuclear ribonucleoprotein A1 like 2)
- HNRNPA1L3 (heterogeneous nuclear ribonucleoprotein A1 like 3)
- HSP90AB1 (heat shock protein 90 alpha family class B member 1)
- HSP90AB3P (heat shock protein 90 alpha family class B member 3, pseudogene)
- IARS1 (isoleucyl-tRNA synthetase 1)
- ITFG2 (integrin alpha FG-GAP repeat containing 2)
- KIAA1328 (KIAA1328)
- KICS2 (KICSTOR subunit 2)
- KLC2 (kinesin light chain 2)
- KRI1 (KRI1 homolog)
- LAS1L (LAS1 like ribosome biogenesis factor)
- LIG1 (DNA ligase 1)
- LRRC14 (leucine rich repeat containing 14)
- MAK16 (MAK16 homolog)
- METTL16 (methyltransferase 16, RNA N6-adenosine)
- MOCS2 (molybdenum cofactor synthesis 2)
- MRPL32 (mitochondrial ribosomal protein L32)
- MRPL9 (mitochondrial ribosomal protein L9)
- MSTO1 (misato mitochondrial distribution and morphology regulator 1)
- MTERF4 (mitochondrial transcription termination factor 4)
- MUTYH (mutY DNA glycosylase)
- NCBP2 (nuclear cap binding protein subunit 2)
- NCBP2L (nuclear cap binding protein subunit 2 like)
- NOL11 (nucleolar protein 11)
- NOP58 (NOP58 ribonucleoprotein)
- NSMCE4A (NSE4A component of SMC5/6 complex)
- NUCKS1 (nuclear casein kinase and cyclin dependent kinase substrate 1)
- PATZ1 (POZ/BTB and AT hook containing zinc finger 1)
- PHF10 (PHD finger protein 10)
- PPIP5K1 (diphosphoinositol pentakisphosphate kinase 1)
- PRPF39 (pre-mRNA processing factor 39)
- PRPS1 (phosphoribosyl pyrophosphate synthetase 1)
- PTCD3 (pentatricopeptide repeat domain 3)
- PUM3 (pumilio RNA binding family member 3)
- QTRT1 (queuine tRNA-ribosyltransferase catalytic subunit 1)
- RBMX (RNA binding motif protein X-linked)
- RCL1 (RNA terminal phosphate cyclase like 1)
- RDH14 (retinol dehydrogenase 14)
- RPAP1 (RNA polymerase II associated protein 1)
- RPUSD4 (RNA pseudouridine synthase D4)
- RRP15 (ribosomal RNA processing 15 homolog)
- RYK (receptor like tyrosine kinase)
- SLC25A26 (solute carrier family 25 member 26)
- SMYD5 (SMYD family member 5)
- SRSF8 (serine and arginine rich splicing factor 8)
- TAMM41 (TAM41 mitochondrial translocator assembly and maintenance homolog)
- TARS3 (threonyl-tRNA synthetase 3)
- TDP1 (tyrosyl-DNA phosphodiesterase 1)
- TEX10 (testis expressed 10)
- TMEM267 (transmembrane protein 267)
- TRUB1 (TruB pseudouridine synthase family member 1)
- TTC27 (tetratricopeptide repeat domain 27)
- TTC3 (tetratricopeptide repeat domain 3)
- TYSND1 (trypsin like peroxisomal matrix peptidase 1)
- UBIAD1 (UbiA prenyltransferase domain containing 1)
- URB2 (URB2 ribosome biogenesis homolog)
- WDR59 (WD repeat domain 59)
- XPO4 (exportin 4)
- ZBTB14 (zinc finger and BTB domain containing 14)
- ZC4H2 (zinc finger C4H2-type containing)
- ZNF202 (zinc finger protein 202)
- ZNF639 (zinc finger protein 639)
- ZNF76 (zinc finger protein 76)
- ZNHIT6 (zinc finger HIT-type containing 6)
- ZZZ3 (zinc finger ZZ-type containing 3)
